# immunodeficiency 11A

Organism: Xenopus tropicalis
Source: Alliance of Genome Resources disease annotations
Evidence codes: IEA electronic annotation

A severe combined immunodeficiency characterized by defective intracellular signaling in T and B cells, increased numbers of transitional B cells, hypogammaglobulinemia, decreased numbers of regulatory T cells and defects in T-cell function that has material basis in homozygous or compound heterozygous mutation in the CARD11 gene on chromosome 7p22.2.

Associated genes (1):
- card11 (caspase recruitment domain family member 11): implicated via orthology, IEA based on CARD11 (Hsa)

Identifier: DOID:0111957
Synonyms: CARD11 deficiency; CARD11 Immunodeficiency; IMD11; IMD11A; immunodeficiency 11; SCID due to CARD11 deficiency
Parent terms: is a autosomal recessive disease; is a severe combined immunodeficiency
